# mucolipidosis III alpha/beta

Organism: Drosophila melanogaster
Source: Alliance of Genome Resources disease annotations
Evidence codes: IEA electronic annotation

A mucolipidosis that has material basis in mutation in the gene encoding the alpha/beta-subunits precursor gene of GLcNAc-phosphotransferase.

Associated genes (1):
- Gnptab (N-acetylglucosamine-1-phosphate transferase subunits alpha and beta): implicated via orthology, IEA based on GNPTAB (Hsa)

Identifier: DOID:0080071
Synonyms: ML III; ML IIIA; ML III alpha/beta; mucolipidosis III; mucolipidosis IIIA; mucolipidosis type 3 A
Parent terms: is a autosomal recessive disease; is a mucolipidosis; is a glycoproteinosis
